tRNA (guanine(37)-N1)-methyltransferase activity
Dictyostelium discoideum, Gene Ontology annotations

Catalysis of the reaction: S-adenosyl-L-methionine + guanine(37) in tRNA = N(1)-methylguanine(37) in tRNA + S-adenosyl-L-homocysteine.

Identifier: GO:0052906
Synonyms: tRNA (guanine(37)-N(1))-methyltransferase activity; tRNA (guanosine(37)-N(1))-methyltransferase activity; tRNA (guanosine(37)-N1-)-methyltransferase activity
Parent terms: is a tRNA (guanine) methyltransferase activity
Aspect: molecular function
Evidence codes: IEA electronic annotation

Genes annotated directly (1):
- trmt5 (tRNA -methyltransferase): enables, IEA
